# positive regulation of astrocyte differentiation

Organism: Bos taurus
Source: Gene Ontology annotations
Aspect: biological process
Evidence codes: IEA electronic annotation; ISS sequence or structural similarity

Any process that activates or increases the frequency, rate or extent of astrocyte differentiation.

Genes annotated directly (3):
- HES1 (hes family bHLH transcription factor 1): involved in, IEA; ISS
- NOTCH1 (notch receptor 1): involved in, IEA
- SERPINE2 (serpin family E member 2): involved in, IEA

Identifier: GO:0048711
Synonyms: up regulation of astrocyte differentiation; up-regulation of astrocyte differentiation; upregulation of astrocyte differentiation
Parent terms: is a positive regulation of glial cell differentiation; is a regulation of astrocyte differentiation
Regulates: positively regulates astrocyte differentiation
